PDGFRA (platelet derived growth factor receptor alpha)
Homo sapiens, KEA3, PIPs library

Content: binding partners predicted by PIPs

Interacting proteins (152):
ABCF1 ABL1 ACTN4 ADAM33 AKR7A2 ANXA6 ARHGEF1 ASB6 B2M BCAN BCAR1 BLNK BMX BRCA2 BTK C9 CBL CBLB CCR5 CD247 CD79B CEBPA CHUK CNTN2 COPA
CRIP2 CRK CRKL CSF1R CSF2RB CTDP1 CTLA4 CXCR4 DAB1 DOCK2 DOK1 DPF2 DUSP16 DYRK3 EGFR EPOR ERBB4 ETS2 EVL FER FGR FLT1 FRS3 FYN GAB1
GABRB1 GHR GMFB GNA11 GNA14 GNAI1 GNAI3 GRAP GRB10 GRB14 GRB2 GRB7 HLA-DMB IFNAR1 IGF1R IGFBP7 IL10RB IL2RB IL2RG INSL3 INSR IRS4 ITGB3 JAK1 JAK2
JUP KCNJ3 KIR2DL3 KIT KLK3 LATS1 LCK LYN MAP4K1 MAPK1 MAPK3 MAPK7 MDGA1 MGMT MUSK MYL4 MYO3A NCK1 NCK2 NEDD9 OPTC PAK4 PDGFRB PIK3CB PIK3R2
PPP1R12A PPP2CA PTK2 PTPN1 PTPN11 PTPN2 PTPN6 PTPRF PTPRJ RAF1 RARS1 RASA1 RASA4 RASGRF2 ROBO1 RP2 RPS3 RPS6KA1 S100A3 S100B SHC1 SHC2 SHC3 SHC4 SOCS1
SOS1 SOS2 SPTA1 SRA1 SRC ST14 STAT1 STAT3 STAT5A STAT5B STAT6 STIP1 STYK1 SYK SYNGAP1 TEC TEK TGFB1 TIMP2 TYK2 USP10 USP47 VCPIP1 VEGFD WAS
WIPF1 YES1
